# anomalies

Organism: Homo sapiens
Source: Enrichr library OMIM Expanded
Set type: genes associated with a disease
Resource: http://www.omim.org/downloads

Genes (90):
ADCY1, ADCY2, ADCY5, ADORA2A, ADRB2, AHR, AIP, AKAP13, APC, ARHGEF4, ARNT, AXIN2, BUB1, CAV1, CAV3, CCND1, CDK1, CDX2, CEBPA, CGA, CREB1, CREBBP, CRHR1, CSNK2A1, CSNK2A2,
CTBP1, CTNNB1, CXCR2, DNMT3B, DRD1, DRD2, EGFR, EP300, EYA1, FOLR1, FOS, FOXC1, FUS, GIPC1, GLI2, GNAI2, GNAQ, GNAS, GTF2B, HDAC2, HMGA2, HNF1A, HNF1B, HNF4A, HOXD13,
HSP90AA1, IGF1R, IQGAP1, JAK1, JAK2, KPNA2, LHB, LHCGR, MEN1, MMP19, NCOR2, NFKB1, NHERF1, NR2F1, OPRD1, PIK3R1, PLAG1, POU2F1, PPARA, PPP2CA, PRKACA, PTGIR, PTK2, PTPN13, PTPRK,
PTPRU, RBBP8, RELA, RGS18, RUNX2, SLC29A3, SMAD1, STAT3, TFAP2A, THRA, TSHB, TSHR, TWIST1, VIPR1, VSX1
